GO term: photoreceptor activity
Species: Macaca mulatta
Database: Gene Ontology annotations
Description: The function of absorbing and responding to incidental electromagnetic radiation, particularly visible light. The response may involve a change in conformation.
Identifier: GO:0009881
Parent terms: is a signaling receptor activity
Child terms with annotated genes: G protein-coupled photoreceptor activity (9)
Aspect: molecular function
Evidence codes: IEA electronic annotation

Genes annotated directly (1):
- OPN1LW (opsin 1, long wave sensitive): enables, IEA

Further genes annotated to more specific terms (8):
- OPN1MW (opsin 1, medium wave sensitive)
- OPN1SW (opsin 1, short wave sensitive)
- OPN3 (opsin 3)
- OPN4 (opsin 4)
- OPN5 (opsin 5)
- RGR (retinal G protein coupled receptor)
- RHO (rhodopsin)
- RRH (retinal pigment epithelium-derived rhodopsin homolog)
